# Nhlh2 (nescient helix loop helix 2)

Organism: Mus musculus
Source: DoRothEA, low-confidence levels D and E
Confidence scale: A (highest, curated) to E (lowest, predicted from motifs or co-expression)

Confidence E, negative mode of regulation (1):
- Hes1 (hes family bHLH transcription factor 1)

Confidence E, positive mode of regulation (128):
- Abtb3 (ankyrin repeat and BTB domain containing 3)
- Adgb (androglobin)
- Aldh3a1 (aldehyde dehydrogenase family 3, subfamily A1)
- Aldh3b2 (aldehyde dehydrogenase 3 family, member B2)
- Aldh3b3 (aldehyde dehydrogenase 3 family, member B3)
- Anxa8 (annexin A8)
- Arhgap36 (Rho GTPase activating protein 36)
- Ascl1 (achaete-scute family bHLH transcription factor 1)
- Atp6v0a4 (ATPase, H+ transporting, lysosomal V0 subunit A4)
- Barx2 (BarH-like homeobox 2)
- Bnipl (BCL2/adenovirus E1B 19kD interacting protein like)
- Capza3 (capping actin protein of muscle Z-line subunit alpha 3)
- Cd164l2 (CD164 sialomucin-like 2)
- Cdc42bpg (CDC42 binding protein kinase gamma)
- CK137956 (cDNA sequence CK137956)
- Ckmt1 (creatine kinase, mitochondrial 1, ubiquitous)
- Cldn8 (claudin 8)
- Col6a5 (collagen, type VI, alpha 5)
- Crh (corticotropin releasing hormone)
- Cst9 (cystatin 9)
- Cstdc2 (cystatin domain containing 2)
- Cwh43 (cell wall biogenesis 43 C-terminal homolog)
- Cyp2c55 (cytochrome P450, family 2, subfamily c, polypeptide 55)
- Dapl1 (death associated protein-like 1)
- Dmkn (dermokine)
- Dsc3 (desmocollin 3)
- Dsg3 (desmoglein 3)
- Duox1 (dual oxidase 1)
- Duoxa1 (dual oxidase maturation factor 1)
- E2f7 (E2F transcription factor 7)
- Espn (espin)
- Fam25a (family with sequence similarity 25, member A)
- Fat2 (FAT atypical cadherin 2)
- Fermt1 (fermitin family member 1)
- Fetub (fetuin beta)
- Fgfr3 (fibroblast growth factor receptor 3)
- Fxyd3 (FXYD domain-containing ion transport regulator 3)
- Gabra3 (gamma-aminobutyric acid type A receptor subunit alpha 3)
- Gabrq (gamma-aminobutyric acid type A receptor subunit theta)
- Ggt6 (gamma-glutamyltransferase 6)
- Gpr15lg (G protein coupled receptor 15 ligand)
- Gpx2 (glutathione peroxidase 2)
- Hoxd13 (homeobox D13)
- Hs3st6 (heparan sulfate (glucosamine) 3-O-sulfotransferase 6)
- Il1f9
- Klk8 (kallikrein related-peptidase 8)
- Krt15 (keratin 15)
- Krt31 (keratin 31)
- Krt32 (keratin 32)
- Krt33a (keratin 33A)
- Krt33b (keratin 33B)
- Krt5 (keratin 5)
- Krt78 (keratin 78)
- Krtap3-2 (keratin associated protein 3-2)
- Krtap3-3 (keratin associated protein 3-3)
- Lgals7 (lectin, galactose binding, soluble 7)
- Ly6d (lymphocyte antigen 6 family member D)
- Maoa (monoamine oxidase A)
- Mmd2 (monocyte to macrophage differentiation-associated 2)
- Mroh2a (maestro heat-like repeat family member 2A)
- Mycl (Mycl proto-oncogene, bHLH transcription factor)
- Nccrp1 (non-specific cytotoxic cell receptor protein 1 homolog (zebrafish))
- Nectin1 (nectin cell adhesion molecule 1)
- Nectin3 (nectin cell adhesion molecule 3)
- Neurod1 (neurogenic differentiation 1)
- Nkx2-2 (NK2 homeobox 2)
- Nmu (neuromedin U)
- Ntf5 (neurotrophin 5)
- Otop3 (otopetrin 3)
- Otx2 (orthodenticle homeobox 2)
- Padi3 (peptidyl arginine deiminase, type III)
- Pak6 (p21 (RAC1) activated kinase 6)
- Pax3 (paired box 3)
- Pcdh7 (protocadherin 7)
- Pdcl2 (phosducin-like 2)
- Pglyrp3 (peptidoglycan recognition protein 3)
- Pglyrp4 (peptidoglycan recognition protein 4)
- Pla2g3 (phospholipase A2, group III)
- Pla2g4e (phospholipase A2, group IVE)
- Plcz1 (phospholipase C, zeta 1)
- Pmch (pro-melanin-concentrating hormone)
- Ptpn3 (protein tyrosine phosphatase, non-receptor type 3)
- Rab25 (RAB25, member RAS oncogene family)
- Rab38 (RAB38, member RAS oncogene family)
- Rapgefl1 (Rap guanine nucleotide exchange factor (GEF)-like 1)
- Rbbp8nl (RBBP8 N-terminal like)
- Rhov (ras homolog family member V)
- Rnf223 (ring finger protein 223)
- Rpl10l (ribosomal protein L10-like)
- S100a16 (S100 calcium binding protein A16)
- Sack1c (scaffolding CK1 anchoring protein C)
- Sall3 (spalt like transcription factor 3)
- Sdc1 (syndecan 1)
- Selenoi (selenoprotein I)
- Sema3f (sema domain, immunoglobulin domain (Ig), short basic domain, secreted, (semaphorin) 3F)
- Serpinb11 (serine (or cysteine) peptidase inhibitor, clade B (ovalbumin), member 11)
- Serpinb12 (serine (or cysteine) peptidase inhibitor, clade B (ovalbumin), member 12)
- Sh3rf2 (SH3 domain containing ring finger 2)
- Shd (src homology 2 domain-containing transforming protein D)
- Six6 (sine oculis-related homeobox 6)
- Slc16a6 (solute carrier family 16 (monocarboxylic acid transporters), member 6)
- Slc22a15 (solute carrier family 22 (organic anion/cation transporter), member 15)
- Sox15 (SRY (sex determining region Y)-box 15)
- Sox21 (SRY (sex determining region Y)-box 21)
- Spink5 (serine peptidase inhibitor, Kazal type 5)
- Sptbn2 (spectrin beta, non-erythrocytic 2)
- Susd4 (sushi domain containing 4)
- Syt8 (synaptotagmin VIII)
- Tfap2a (transcription factor AP-2, alpha)
- Tmem40 (transmembrane protein 40)
- Tmprss11d (transmembrane protease, serine 11d)
- Tmprss11f (transmembrane protease, serine 11f)
- Top2a (topoisomerase (DNA) II alpha)
- Trim29 (tripartite motif-containing 29)
- Trp63 (transformation related protein 63)
- Ucn2 (urocortin 2)
- Ugt1a10 (UDP glycosyltransferase 1 family, polypeptide A10)
- Ugt1a8 (UDP glucuronosyltransferase 1 family, polypeptide A8)
- Ugt1a9 (UDP glucuronosyltransferase 1 family, polypeptide A9)
- Ulbp1 (UL16 binding protein 1)
- Unc5b (unc-5 netrin receptor B)
- Unc93a (unc-93 homolog A)
- Unc93a2 (unc-93 homolog A2)
- Uncx (UNC homeobox)
- Ush1g (USH1 protein network component sans)
- Vsnl1 (visinin-like 1)
- Wnt7b (WNT family member 7B)
- Zyg11a (zyg-11 family member A, cell cycle regulator)
